Organism: Caenorhabditis elegans
Source: Alliance of Genome Resources disease annotations
Evidence codes: IEA electronic annotation

Associated genes (2):
- ftt-2 (14-3-3 domain-containing protein;14-3-3-like protein 2): implicated via orthology, IEA based on YWHAG (Hsa)
- par-5 (14-3-3 domain-containing protein;14-3-3-like protein 1): implicated via orthology, IEA based on YWHAG (Hsa)

Disease: developmental and epileptic encephalopathy 56
A developmental and epileptic encephalopathy characterized by early-onset seizures in most patients, intellectual disability, and variable behavioral abnormalities that has material basis in heterozygous mutation in the YWHAG gene on chromosome 7q11.
Identifier: DOID:0080282
Synonyms: DEE56; early infantile epileptic encephalopathy 56; EIEE56; YWHAG-RELATED CONDITION
Parent terms: is a early infantile epileptic encephalopathy; is a autosomal dominant disease; is a developmental and epileptic encephalopathy
